XPA (XPA, DNA damage recognition and repair factor)
Homo sapiens, ChEA3 tissue library, heart

Content: genes co-expressed with the factor in samples of this tissue

Co-expressed genes (300):
DNAJC21, DUS4L, LAMTOR3, ING3, EMC2, ABRAXAS2, RPAP3, YIPF6, CCDC43, PSME3IP1, YME1L1, PSMC6, MED7, SCCPDH, RRP15, LIN52, MRFAP1L1, CUL2, COA5, ARL14EP, TOMM70, MFF, KMT5B, NAA35, DNAJC18,
SCYL3, HAT1, RCHY1, EXOC1, LYRM2, VPS35, CAPN7, LZIC, URI1, MAP3K7, GGPS1, UFL1, ZSCAN26, ZNF271P, HSF2, IFT88, PJA2, TSN, CYP2R1, PPIL4, PMPCB, EBAG9, SSBP1, ARMC1, DHX32,
SUB1, FMR1, RNF146, ODR4, RPF1, CNOT7, CLPX, SEPSECS, STX7, RNF170, RWDD4, EIF5, NADK2, GUF1, PAIP1, ZFR, COPS4, ZNF155, ACTR8, BBIP1, ERMARD, MAP2K4, FBXO11, COG5, NAPB,
SMIM13, DDX1, IBTK, RAB11A, EIF2S1, KATNA1, GGNBP2, MKRN2, WDR5B, POLR3F, EID1, LRRC28, ANAPC10, SUPT7L, SRRD, ARMC8, MEAF6, TTF1, VAPA, C11orf58, TLK1, ZMYM5, ZC3H15, QRSL1, USP16,
ZNF226, DYNC1I2, UBE2D3, ATG4C, FBXO21, PPP2CA, CDKL3, DDX59, CRYZL1, EIF2A, NIT2, ATG5, WDR48, VPS54, ANKMY2, NKAPD1, RP11-382A20.3, ABHD13, GTF2F2, WASL, COIL, PABIR1, PRORP, RAD1, ARL5A,
NBN, CWC22, GNPDA2, NEMF, GPATCH11, RRAGB, MTNAP1, NEK1, BAG5, CCDC174, C5orf22, IFTAP, CCNY, NMD3, ESD, PRELID3B, CRNKL1, RBAK, PPP2R3C, ARID4A, SKP1, YTHDC1, FAM120B, OSBPL9, PIGP,
TMEM126B, PSMD1, OARD1, KBTBD2, LARP1B, STXBP3, NDFIP1, TADA2A, MSANTD4, RDX, OXR1, N4BP1, TSLIG3B, ERP44, THAP12, CDC42, PIGM, DBR1, NAA30, ULK2, SCO1, PPIG, HPF1, DDHD2, ERGIC2,
PPP4R3A, SRR, TM2D1, SKA2, ORMDL1, COX15, HDIP1, TAF9, ABCA11P, TMEM242, KLHL20, SMIM19, MMUT, ABI1, ZDHHC17, GPBP1, ZNF302, ARID4B, SRP54, MTMR1, ELF2, PEX13, SLC25A40, ACTR6, TIPRL,
ZMYM6, ATG12, POLR2B, RLIG1, PLAA, FBXO9, ACP1, ZNF542P, KPNA3, SNRNP48, GTPBP8, DCAF10, FAIM, FBXO7, DCTN6, ASNSD1, C10orf88, GCFC2, ATMIN, SMAP1, CEP57, SNX4, PTCD2, PIBF1, CCNH,
DZIP3, MTRF1, PEX2, KBTBD7, TEFM, PPWD1, TPMT, ZFAND6, ETAA1, EPC2, IPO8, DPM1, KLHDC10, DNAJC28, RNF139, KIAA1143, CCNT2, PPP2R5E, MTMR6, RARS2, CACUL1, COMMD10, PSMA3, SLC30A9, AGGF1,
ZCCHC4, PSMA4, MAPK8, NHLRC3, FASTKD2, RNF19A, USP7, AP5M1, UPF3A, TSEN15, ZCRB1, GNPAT, GOPC, PRPF39, BBS2, CLHC1, KLHL9, UNC50, ARMCX5, SCFD1, GRSF1, PSMC1, SEC24B, IPO7, PALS1,
UBL3, BLOC1S5, ZNF432, TMEM106B, WDR20, EIF3J, ZBED11, LRPPRC, PDIK1L, LRRC40, CTR9, CMAS, MRPL3, MED17, PRKAR2A, TAF11, ANKRA2, AASDH, FAM8A1, RBM17, MRPS35, SLK, COG3, ZNHIT6, FBXO4
